TAPBP
Homo sapiens, miEAA, NPInter mature

microRNAs (11):
hsa-miR-100-5p, hsa-miR-1207-3p, hsa-miR-324-3p, hsa-miR-340-3p, hsa-miR-34a-3p, hsa-miR-4301, hsa-miR-455-3p, hsa-miR-485-3p, hsa-miR-548s, hsa-miR-550a-5p, hsa-miR-744-3p
